microRNA set: Gm20459
Species: Mus musculus
Database: miEAA, miRTarBase mature

microRNAs (1):
- mmu-miR-30e-5p
